Gene list: Lipoamide dehydrogenase deficiency
Species: Homo sapiens
Database: Enrichr library Rare Diseases AutoRIF ARCHS4 Predictions
Set type: genes associated with a disease
Resource: https://amp.pharm.mssm.edu/geneshot/

Genes (200):
TMBIM1, WI2-1896O14.1, ATP2A2, SMCO1, C4B, G6PC1, PFKFB1, APOA5, ADH1A, CLUH, ADH1C, ACSS2, FGG, ALDH2, ESRRA, CYP2J2, F7, F2, ACAA1, H6PD, HAO2, GLYCTK, EPHX1, MCRIP2, SLC22A7,
SLC25A47, VTN, FBXO40, PLG, CMYA5, CFHR5, ANG, CFB, PDE4DIP, MTARC2, GJB1, OTC, ITIH4, MLXIPL, ARHGEF10L, NFE2L1, SERPINF2, ACSM5, LONP1, ISOC2, RILP, ADH6, DPYS, CYP2E1, APOC4-APOC2,
ACY1, AGXT, PRODH2, AFM, PROC, KIF1C, HPR, SLC38A3, HJV, HNF4A, LDHD, SAA4, FYCO1, TRIM54, SEC16B, KHK, ADH4, COX6A2, GPT, PACSIN3, TMT1A, SHMT1, PERM1, SMYD1, HPX,
C8B, ACOX2, LMOD2, HADHB, LRRC14B, CYP27A1, TRIP10, ILRUN, CRAT, F11, RP5-966M1.6, ASL, CFHR2, OSGIN1, TPCN1, ORM1, FGL1, CFHR3, SEPHS2, CYC1, FABP3, FITM1, CYP4A11, ACTN2, MTND4P20,
CYP2C9, HPD, STBD1, MB, COQ8A, MFN2, AMBP, FTCD, RXRA, CKMT2, SDS, DCAF6, MST1, RPL3L, TOM1, PAH, APOC2, SLC25A4, ACADVL, MAOB, MYOM1, OGDH, POR, NR1H4, CMBL,
SLC22A1, SLC25A10, SLCO2B1, TRDN, HAO1, FGA, C4BPA, APOC3, SELENOP, GOT1, ABCD1, GYS2, ITIH1, C4A, TNNC1, SNTA1, CLIC5, PGM1, C6, PCK1, CPB2, TST, HGFAC, TCAP, HSD17B6,
TCEA3, HPN, GAMT, MBL2, ALDH1L1, CPTP, HGD, NUCB1, C8A, ALB, ITIH3, SERPINA1, DUSP3, UGT2B7, UGT1A4, SUCLG2, ORM2, C3P1, MYH7, ADI1, LDB3, GUCD1, SYNPO, SERPINC1, SLC2A2,
MYL3, NR1I2, MAT1A, ABCG8, CYP4F2, SDHA, GYS1, PC, ASGR2, CYP2C8, APOH, HRC, F9, PCK2, PCYT2, C9, F12, ALDH4A1, SPR, APOC1, MYOM2, FGB, ACO2, KNG1, ALAS1
